# KLF11

Organism: Homo sapiens
Source: miEAA, miRTarBase mature

microRNAs (7):
hsa-miR-130b-3p hsa-miR-141-3p hsa-miR-200a-3p hsa-miR-200b-3p hsa-miR-200c-3p hsa-miR-429 hsa-miR-93-5p
